Organism: Mus musculus (genes given as human orthologs)
Source: Harmonizome dataset MPO Gene-Phenotype Associations
Set type: phenotype
Association: gene-phenotype associations from phenotyping studies of knockout mice
Measurement: association by various assays depending on phenotype

Genes (53):
ALX1 BAZ1B BMP5 BRD4 CACNA1S CASK CCN2 CHRD CHST11 CHUK COL11A1 COL2A1 DLX5 EGFR FGFR1 FOXC1 GSC HAND2 HOXA3 HSPG2 IHH LMNA LTBP1 MMP14 MMP2
MSX1 PAPPA2 PDPK1 PDS5B PHEX PITX1 PTH1R PTHLH RFNG ROR2 RSPO2 RYK SATB2 SH3PXD2B SIX1 SKI SOSTDC1 SOX9 TBX1 TCOF1 TFAP2A TGFB2 TRPS1 VEGFA WNT5A
XYLT1 ZEB1 ZIC5

Gene set: short mandible
reduced length of the lower bony framework of the mouth where the inferior teeth are held (Mammalian Phenotype Ontology, MP_0000088)
Link: http://www.informatics.jax.org/searches/Phat.cgi?id=MP:0000088
